# Potassium channel

Organism: Homo sapiens
Source: Human Protein Atlas

Genes (75):
- CCDC51 (coiled-coil domain containing 51)
- HCN1 (hyperpolarization activated cyclic nucleotide gated potassium channel 1)
- HCN2 (hyperpolarization activated cyclic nucleotide gated potassium and sodium channel 2)
- HCN3 (hyperpolarization activated cyclic nucleotide gated potassium channel 3)
- HCN4 (hyperpolarization activated cyclic nucleotide gated potassium channel 4)
- KCNA1 (potassium voltage-gated channel subfamily A member 1)
- KCNA10 (potassium voltage-gated channel subfamily A member 10)
- KCNA2 (potassium voltage-gated channel subfamily A member 2)
- KCNA3 (potassium voltage-gated channel subfamily A member 3)
- KCNA4 (potassium voltage-gated channel subfamily A member 4)
- KCNA5 (potassium voltage-gated channel subfamily A member 5)
- KCNA6 (potassium voltage-gated channel subfamily A member 6)
- KCNA7 (potassium voltage-gated channel subfamily A member 7)
- KCNB1 (potassium voltage-gated channel subfamily B member 1)
- KCNB2 (potassium voltage-gated channel subfamily B member 2)
- KCNC1 (potassium voltage-gated channel subfamily C member 1)
- KCNC2 (potassium voltage-gated channel subfamily C member 2)
- KCNC3 (potassium voltage-gated channel subfamily C member 3)
- KCNC4 (potassium voltage-gated channel subfamily C member 4)
- KCND1 (potassium voltage-gated channel subfamily D member 1)
- KCND2 (potassium voltage-gated channel subfamily D member 2)
- KCND3 (potassium voltage-gated channel subfamily D member 3)
- KCNE1 (potassium voltage-gated channel subfamily E regulatory subunit 1)
- KCNE2 (potassium voltage-gated channel subfamily E regulatory subunit 2)
- KCNE4 (potassium voltage-gated channel subfamily E regulatory subunit 4)
- KCNF1 (potassium voltage-gated channel modifier subfamily F member 1)
- KCNG1 (potassium voltage-gated channel modifier subfamily G member 1)
- KCNG2 (potassium voltage-gated channel modifier subfamily G member 2)
- KCNG3 (potassium voltage-gated channel modifier subfamily G member 3)
- KCNG4 (potassium voltage-gated channel modifier subfamily G member 4)
- KCNH1 (potassium voltage-gated channel subfamily H member 1)
- KCNH2 (potassium voltage-gated channel subfamily H member 2)
- KCNH3 (potassium voltage-gated channel subfamily H member 3)
- KCNH4 (potassium voltage-gated channel subfamily H member 4)
- KCNH5 (potassium voltage-gated channel subfamily H member 5)
- KCNH6 (potassium voltage-gated channel subfamily H member 6)
- KCNH7 (potassium voltage-gated channel subfamily H member 7)
- KCNH8 (potassium voltage-gated channel subfamily H member 8)
- KCNIP1 (potassium voltage-gated channel interacting protein 1)
- KCNIP2 (potassium voltage-gated channel interacting protein 2)
- KCNIP3 (potassium voltage-gated channel interacting protein 3)
- KCNIP4 (potassium voltage-gated channel interacting protein 4)
- KCNK1 (potassium two pore domain channel subfamily K member 1)
- KCNK10 (potassium two pore domain channel subfamily K member 10)
- KCNK12 (potassium two pore domain channel subfamily K member 12)
- KCNK13 (potassium two pore domain channel subfamily K member 13)
- KCNK15 (potassium two pore domain channel subfamily K member 15)
- KCNK16 (potassium two pore domain channel subfamily K member 16)
- KCNK17 (potassium two pore domain channel subfamily K member 17)
- KCNK18 (potassium two pore domain channel subfamily K member 18)
- KCNK2 (potassium two pore domain channel subfamily K member 2)
- KCNK3 (potassium two pore domain channel subfamily K member 3)
- KCNK4 (potassium two pore domain channel subfamily K member 4)
- KCNK5 (potassium two pore domain channel subfamily K member 5)
- KCNK6 (potassium two pore domain channel subfamily K member 6)
- KCNK7 (potassium two pore domain channel subfamily K member 7)
- KCNK9 (potassium two pore domain channel subfamily K member 9)
- KCNMA1 (potassium calcium-activated channel subfamily M alpha 1)
- KCNQ1 (potassium voltage-gated channel subfamily Q member 1)
- KCNQ2 (potassium voltage-gated channel subfamily Q member 2)
- KCNQ3 (potassium voltage-gated channel subfamily Q member 3)
- KCNQ4 (potassium voltage-gated channel subfamily Q member 4)
- KCNQ5 (potassium voltage-gated channel subfamily Q member 5)
- KCNS1 (potassium voltage-gated channel modifier subfamily S member 1)
- KCNS2 (potassium voltage-gated channel modifier subfamily S member 2)
- KCNS3 (potassium voltage-gated channel modifier subfamily S member 3)
- KCNT1 (potassium sodium-activated channel subfamily T member 1)
- KCNT2 (potassium sodium-activated channel subfamily T member 2)
- KCNU1 (potassium calcium-activated channel subfamily U member 1)
- KCNV1 (potassium voltage-gated channel modifier subfamily V member 1)
- KCNV2 (potassium voltage-gated channel modifier subfamily V member 2)
- PKD2 (polycystin 2, transient receptor potential cation channel)
- TMEM175 (transmembrane protein 175)
- TMEM38A (transmembrane protein 38A)
- TMEM38B (transmembrane protein 38B)
